# TG(16:1(9Z)/20:1(11Z)/20:4(8Z,11Z,14Z,17Z))

Organism: Homo sapiens
Source: Harmonizome dataset HMDB Metabolites of Enzymes
Set type: metabolite
Association: protein-metabolite associations by manual literature curation
Measurement: association by literature curation

Genes (34):
APOA1 APOA4 APOA5 APOB APOC3 APOE CD36 CEL CES1 CETP CPT1A CPT1B CPT2 DGAT1 DGAT2 LIPA LIPC LIPE LIPF LIPG LPL MGLL MOGAT1 MOGAT2 MOGAT3
MTTP P4HB PLB1 PNLIP PNLIPRP1 PNLIPRP2 PNPLA3 PNPLA4 SLC27A1

Link: http://www.hmdb.ca/metabolites/HMDB48672
